retina nerve fiber layer
Mus musculus, Alliance of Genome Resources curated wild-type expression

Identifier: EMAPA:18591
Parent terms: part of retina layer
Aspect: anatomical structure

Genes expressed here (35):
- Smad2 (SMAD family member 2): (TS23, RNA in situ) PMID:21267068
- Arl6 (ADP-ribosylation factor-like 6): (TS28, immunohistochemistry) PMID:20333246
- Snca (synuclein, alpha): (TS28, immunohistochemistry) PMID:19885730
- Robo1 (roundabout guidance receptor 1): (TS24, immunohistochemistry) PMID:19782674
- Itga4 (integrin alpha 4): (TS23, immunohistochemistry) PMID:12837626
- Dab1 (disabled 1): (TS23, immunohistochemistry) PMID:39334940
- Fgf10 (fibroblast growth factor 10): (TS23, RNA in situ) PMID:19407009
- Slc16a1 (solute carrier family 16 (monocarboxylic acid transporters), member 1): (TS28, immunohistochemistry) PMID:15037112
- Nefm (neurofilament, medium polypeptide): (TS28, immunohistochemistry) PMID:21576358
- Bsg (basigin): (TS27, immunohistochemistry) PMID:15037112; (TS28, immunohistochemistry) PMID:15037112; 1 more
- Ephb2 (Eph receptor B2): (TS24, RNA in situ) PMID:10683176
- Itgb1 (integrin beta 1 (fibronectin receptor beta)): (TS23, immunohistochemistry) PMID:12837626
- Tubb3 (tubulin, beta 3 class III): (TS24, immunohistochemistry) PMID:19782674; (TS23, immunohistochemistry) PMID:12837626
- Tmem59l (transmembrane protein 59-like): (TS23, RNA in situ) PMID:21267068
- Shtn1 (shootin 1): (TS28, immunohistochemistry) PMID:38935030
- Myoc (myocilin): (TS26, immunohistochemistry) PMID:14749932; (TS25, immunohistochemistry) PMID:14749932; 1 more
- Pou4f2 (POU domain, class 4, transcription factor 2): (TS25, knock-in reporter) PMID:32741043; (TS23, knock-in reporter) PMID:10924257; 1 more
- Fgfr1 (fibroblast growth factor receptor 1): (TS24, immunohistochemistry) PMID:12209838
- Syp (synaptophysin): (TS23, immunohistochemistry) PMID:19544586
- Cntn2 (contactin 2): (TS25, immunohistochemistry) PMID:8089271; (TS24, immunohistochemistry) PMID:11329126
- Dach1 (dachshund family transcription factor 1): (TS24, RNA in situ) PMID:10502109
- Reln (reelin): (TS23, immunohistochemistry) PMID:39334940
- Shc4 (SHC (Src homology 2 domain containing) family, member 4): (TS23, immunohistochemistry) PMID:21117147
- Col24a1 (collagen, type XXIV, alpha 1): (TS23, RNA in situ) PMID:12874293
- L1cam (L1 cell adhesion molecule): (TS23, immunohistochemistry) PMID:8071656; (TS24, immunohistochemistry) PMID:11329126
- Dip2a (disco interacting protein 2 homolog A): (TS28, knock-in reporter) PMID:26605542
- Cyp17a1 (cytochrome P450, family 17, subfamily a, polypeptide 1): (TS26, immunohistochemistry) PMID:7588260
- Efnb2 (ephrin B2): (TS24, RNA in situ) PMID:10683176
- Eva1c (eva-1 homolog C): (TS25, immunohistochemistry) PMID:24040182
- Tnc (tenascin C): (TS28, immunohistochemistry) PMID:17722031
- Ptprz1 (protein tyrosine phosphatase receptor type Z, polypeptide 1): (TS28, immunohistochemistry) PMID:17722031; (TS26, immunohistochemistry) PMID:17722031; 1 more
- Robo2 (roundabout guidance receptor 2): (TS24, immunohistochemistry) PMID:19782674
- Ctnnb1 (catenin beta 1): (TS28, immunohistochemistry) PMID:12422411
- Spp1 (secreted phosphoprotein 1): (TS23, immunohistochemistry) PMID:12837626
- Dcc (DCC netrin 1 receptor): (TS23, immunohistochemistry) PMID:10843775; (TS24, immunohistochemistry) PMID:10843775; 1 more
